IRES-mediated translation initiation factor activity
Macaca mulatta, Gene Ontology annotations

A translation initiation factor activity that enables interaction with internal ribosome entry sites (IRESs) located within mRNA, promoting ribosome recruitment and assembly at internal initiation sites and translation initiation independent of the 5' cap structure.

Identifier: GO:0160297
Parent terms: is a translation initiation factor activity
Aspect: molecular function
Evidence codes: IEA electronic annotation

Genes annotated directly (1):
- EIF2S1 (eukaryotic translation initiation factor 2 subunit alpha): enables, IEA
